Organism: Mus musculus
Source: miEAA, TransmiR Transcription factors precursor

microRNAs (170):
mmu-mir-101b, mmu-mir-101c, mmu-mir-103-2, mmu-mir-107, mmu-mir-12185, mmu-mir-12191, mmu-mir-12192, mmu-mir-12197, mmu-mir-12202, mmu-mir-1291, mmu-mir-151, mmu-mir-17, mmu-mir-1843b, mmu-mir-1892, mmu-mir-1893, mmu-mir-1894, mmu-mir-18a, mmu-mir-191, mmu-mir-1929, mmu-mir-1931, mmu-mir-1933, mmu-mir-1934, mmu-mir-1938, mmu-mir-1942, mmu-mir-1943,
mmu-mir-1945, mmu-mir-1949, mmu-mir-1950, mmu-mir-1960, mmu-mir-1967, mmu-mir-1982, mmu-mir-19a, mmu-mir-19b-1, mmu-mir-207, mmu-mir-20a, mmu-mir-26a-2, mmu-mir-290a, mmu-mir-291a, mmu-mir-291b, mmu-mir-292a, mmu-mir-293, mmu-mir-294, mmu-mir-295, mmu-mir-3058, mmu-mir-3061, mmu-mir-3064, mmu-mir-3066, mmu-mir-3076, mmu-mir-3077, mmu-mir-3082,
mmu-mir-3084-2, mmu-mir-3091, mmu-mir-3094, mmu-mir-3112, mmu-mir-320, mmu-mir-324, mmu-mir-335, mmu-mir-3473e, mmu-mir-3474, mmu-mir-3535, mmu-mir-423, mmu-mir-425, mmu-mir-484, mmu-mir-491, mmu-mir-5104b, mmu-mir-5113, mmu-mir-5114, mmu-mir-5121, mmu-mir-5122, mmu-mir-5128, mmu-mir-5131, mmu-mir-5133, mmu-mir-5134, mmu-mir-5136, mmu-mir-546,
mmu-mir-5615-1, mmu-mir-5618, mmu-mir-5620, mmu-mir-5625, mmu-mir-5627, mmu-mir-6374, mmu-mir-6407, mmu-mir-664, mmu-mir-6769b, mmu-mir-677, mmu-mir-6898, mmu-mir-6899, mmu-mir-6900, mmu-mir-6901, mmu-mir-6908, mmu-mir-6910, mmu-mir-692-2, mmu-mir-692-3, mmu-mir-6920, mmu-mir-6921, mmu-mir-6922, mmu-mir-6925, mmu-mir-6926, mmu-mir-6928, mmu-mir-6930,
mmu-mir-6931, mmu-mir-6934, mmu-mir-6935, mmu-mir-6937, mmu-mir-6945, mmu-mir-6951, mmu-mir-6952, mmu-mir-6953, mmu-mir-6954, mmu-mir-6958, mmu-mir-6959, mmu-mir-6960, mmu-mir-6962, mmu-mir-6965, mmu-mir-6979, mmu-mir-6986, mmu-mir-6996, mmu-mir-6997, mmu-mir-7003, mmu-mir-7006, mmu-mir-7008, mmu-mir-7015, mmu-mir-7026, mmu-mir-7030, mmu-mir-7033,
mmu-mir-7036a, mmu-mir-7036b, mmu-mir-7039, mmu-mir-704, mmu-mir-7042, mmu-mir-7046, mmu-mir-706, mmu-mir-7063, mmu-mir-7064, mmu-mir-7067, mmu-mir-7068, mmu-mir-7069, mmu-mir-7071, mmu-mir-7074, mmu-mir-7079, mmu-mir-7081, mmu-mir-7082, mmu-mir-7083, mmu-mir-7084, mmu-mir-7085, mmu-mir-7090, mmu-mir-7116, mmu-mir-7119, mmu-mir-7226, mmu-mir-7237,
mmu-mir-744, mmu-mir-7647, mmu-mir-7648, mmu-mir-7650, mmu-mir-7654, mmu-mir-7658, mmu-mir-7661, mmu-mir-7662, mmu-mir-7670, mmu-mir-7674, mmu-mir-7687, mmu-mir-7a-1, mmu-mir-804, mmu-mir-8093, mmu-mir-8107, mmu-mir-8114, mmu-mir-8116, mmu-mir-877, mmu-mir-92a-1, mmu-mir-9769

microRNA set: Zfp217
